# syt14

Organism: Homo sapiens
Source: Harmonizome dataset GeneRIF Biological Term Annotations
Set type: biological term
Association: gene-biological term associations from literature-supported statements describing functions of genes
Measurement: association by literature curation

synaptotagmin XIV. This gene is a member of the synaptotagmin gene family and encodes a protein similar to other family members that mediate membrane trafficking in synaptic transmission. The encoded protein is a calcium-independent synaptotagmin. Mutations in this gene are a cause of autosomal recessive spinocerebellar ataxia-11 (SCAR11), and a t(1;3) translocation of this gene has been associated with neurodevelopmental abnormalities. Alternatively spliced transcript variants encoding multiple isoforms have been observed for this gene, and a pseudogene of this gene is located on the long arm of chromosome 4. [provided by RefSeq, Dec 2011] (NCBI Entrez Gene Database, 255928)

Genes (4):
SYT14, ANO10, TGM6, GBA2
